Gene set: TG(18:3(6Z,9Z,12Z)/18:3(9Z,12Z,15Z)/20:4(5Z,8Z,11Z,14Z))
Species: Homo sapiens
Database: Harmonizome dataset HMDB Metabolites of Enzymes
Link: http://www.hmdb.ca/metabolites/HMDB53170
Set type: metabolite
Association: protein-metabolite associations by manual literature curation
Measurement: association by literature curation

Genes (34):
LPL, PLB1, DGAT2, PNLIP, LIPA, PNLIPRP2, CPT1B, CPT2, CD36, CEL, PNLIPRP1, MTTP, P4HB, PNPLA3, DGAT1, APOE, SLC27A1, LIPG, APOA5, LIPF, LIPC, PNPLA4, CETP, MGLL, APOA4,
APOC3, CPT1A, MOGAT2, CES1, MOGAT1, APOB, APOA1, MOGAT3, LIPE
